Organism: Mus musculus
Source: RegNetwork

Targets (13):
Ccnd1, Cdk4, Il12a, Il12b, Il18, Il1a, Il1b, Il23a, Il6, LOC640611, Nos2, Pdyn, Tnf

Regulator: Mapk3 (mitogen-activated protein kinase 3)
